Organism: Homo sapiens
Source: DisGeNET, curated associations
Class: Neoplastic Process

Associated genes (13):
- SDHD (succinate dehydrogenase complex subunit D): score 0.80; CGI, CTD, GENOMICS_ENGLAND, UNIPROT; 6 papers
- SDHB (succinate dehydrogenase complex iron sulfur subunit B): score 0.70; CGI, CTD; 2 papers
- SDHC (succinate dehydrogenase complex subunit C): score 0.50; CGI; 0 papers
- VHL (von Hippel-Lindau tumor suppressor): score 0.50; GENOMICS_ENGLAND; 1 papers
- EPAS1 (endothelial PAS domain protein 1): score 0.40; GENOMICS_ENGLAND; 1 papers
- SDHAF2 (succinate dehydrogenase complex assembly factor 2): score 0.40; CGI; 0 papers
- TMEM127 (transmembrane protein 127): score 0.40; GENOMICS_ENGLAND; 0 papers
- EGLN1 (egl-9 family hypoxia inducible factor 1): score 0.38; GENOMICS_ENGLAND; 1 papers
- MDH2 (malate dehydrogenase 2): score 0.34; GENOMICS_ENGLAND; 0 papers
- BAP1 (BRCA1 associated deubiquitinase 1): score 0.33; CTD; 1 papers
- SSTR2 (somatostatin receptor 2): score 0.31; CTD; 1 papers
- TP53 (tumor protein p53): score 0.31; GENOMICS_ENGLAND; 0 papers
- PTEN (phosphatase and tensin homolog): score 0.30; GENOMICS_ENGLAND; 0 papers

Disease: Paraganglioma
UMLS: C0030421
